Organism: Homo sapiens
Source: Harmonizome dataset HMDB Metabolites of Enzymes
Set type: metabolite
Association: protein-metabolite associations by manual literature curation
Measurement: association by literature curation

Genes (34):
CPT1A, CD36, PNPLA3, LIPF, LIPC, LIPE, APOE, LIPG, LIPA, DGAT1, PNLIPRP1, MGLL, APOA1, CETP, MOGAT1, APOC3, PNLIPRP2, SLC27A1, LPL, CES1, DGAT2, MOGAT2, PNPLA4, CPT2, MOGAT3,
APOA4, PNLIP, CPT1B, CEL, PLB1, APOB, APOA5, MTTP, P4HB

Gene set: TG(18:1(11Z)/22:5(4Z,7Z,10Z,13Z,16Z)/20:3n6)
Link: http://www.hmdb.ca/metabolites/HMDB49543
